# RP4-533D7.3

Organism: Homo sapiens
Source: miEAA, NPInter mature

microRNAs (4):
hsa-miR-143-3p, hsa-miR-373-3p, hsa-miR-4770, hsa-miR-6088
